Organism: Danio rerio
Source: Alliance of Genome Resources disease annotations
Evidence codes: IEA electronic annotation

Associated genes (5):
- anxa1a (annexin A1a): marker via orthology, IEA based on ANXA1 (Hsa)
- anxa1b (annexin A1b): marker via orthology, IEA based on ANXA1 (Hsa)
- anxa1c (annexin A1c): marker via orthology, IEA based on ANXA1 (Hsa)
- anxa1d (annexin A1d): marker via orthology, IEA based on ANXA1 (Hsa)
- fermt1 (FERM domain containing kindlin 1): implicated via orthology, IEA based on FERMT1 (Hsa)

Further genes annotated to more specific terms (62):
- cd151 (CD151 molecule)
- cd151l (CD151 antigen, like)
- cd40 (CD40 molecule, TNF receptor superfamily member 5)
- cd40lg (CD40 ligand)
- cd8a (CD8 subunit alpha)
- clu (clusterin)
- col17a1a (collagen, type XVII, alpha 1a)
- col17a1b (collagen, type XVII, alpha 1b)
- col7a1 (collagen, type VII, alpha 1)
- cyt1 (type I cytokeratin, enveloping layer)
- cyt1l (type I cytokeratin, enveloping layer, like)
- dspa (desmoplakin a)
- dspb (desmoplakin b)
- dst (dystonin)
- elna (elastin a)
- elnb (elastin b)
- fermt2 (FERM domain containing kindlin 2)
- grip1 (glutamate receptor interacting protein 1)
- gstm.1 (glutathione S-transferase mu, tandem duplicate 1)
- gstm.2 (glutathione S-transferase mu tandem duplicate 2)
- igfbp3 (insulin like growth factor binding protein 3)
- itga3a (integrin subunit alpha 3a)
- itga3b (integrin subunit alpha 3b)
- itga6a (integrin subunit alpha 6a)
- itga6b (integrin subunit alpha 6b)
- itga6l (integrin, alpha 6, like)
- itgb4 (integrin subunit beta 4)
- klhl24a (kelch like family member 24a)
- klhl24b (kelch like family member 24b)
- krt15 (keratin 15)
- krt17 (keratin 17)
- krt5 (keratin 5)
- krt91 (keratin 91)
- krt92 (keratin 92)
- krt96 (keratin 96)
- krt97 (keratin 97)
- lama3 (laminin subunit alpha 3)
- lamb3 (laminin subunit beta 3)
- lamc2 (laminin subunit gamma 2)
- lta (lymphotoxin alpha (TNF superfamily, member 1))
- mhc1uba (major histocompatibility complex class I UBA)
- mhc1uma (major histocompatibility complex class I UMA)
- mhc1zba (major histocompatibility complex class I ZBA)
- mhc1zca (major histocompatibility complex class I ZCA)
- mhc1zda (major histocompatibility complex class I ZDA)
- mhc1zea (major histocompatibility complex class I ZEA)
- mhc1zfa (major histocompatibility complex class I ZFA)
- mhc1zja (major histocompatibility complex class I ZJA)
- mhc2d8.45b1 (major histocompatibility complex class II d8.45b1)
- mhc2dab (major histocompatibility complex class II DAB gene)
- mhc2dbb (major histocompatibility complex class II DBB gene)
- mhc2dcb (major histocompatibility complex class II DCB gene)
- mhc2dgb (major histocompatibility complex class II DGB gene)
- mmp9 (matrix metallopeptidase 9)
- nfkbiz (nuclear factor of kappa light polypeptide gene enhancer in B-cells inhibitor, zeta)
- odc1 (ornithine decarboxylase 1)
- pleca (plectin a)
- plecb (plectin b)
- tnfa (tumor necrosis factor a (TNF superfamily, member 2))
- tnfb (tumor necrosis factor b (TNF superfamily, member 2))
- vegfaa (vascular endothelial growth factor Aa)
- vegfab (vascular endothelial growth factor Ab)

Disease: vesiculobullous skin disease
A bullous skin disease that is characterized by fluid filled blisters.
Identifier: DOID:2731
Synonyms: Vesicular Skin Disease; Vesicular Skin Diseases; Vesiculobullous Dermatoses; vesiculobullous skin diseases
Parent terms: is a bullous skin disease
Child terms with annotated genes: erythema multiforme (24); atrichia with papular lesions (1); epidermolysis bullosa (35); dermatitis herpetiformis (7); Blister (2)
